PMC3155178 F1
Homo sapiens, Enrichr library PFOCR Pathways 2023

Study: PMC3155178
Set type: genes read from a pathway figure of a published paper
Resource: https://pfocr.wikipathways.org/

Genes (9):
- AKR1C2 (aldo-keto reductase family 1 member C2)
- AKR1C21
- CYP11A1 (cytochrome P450 family 11 subfamily A member 1)
- CYP17A1 (cytochrome P450 family 17 subfamily A member 1)
- HSD17B2 (hydroxysteroid 17-beta dehydrogenase 2)
- HSD17B3 (hydroxysteroid 17-beta dehydrogenase 3)
- HSD3B1 (hydroxy-delta-5-steroid dehydrogenase, 3 beta- and steroid delta-isomerase 1)
- HSD3B2 (hydroxy-delta-5-steroid dehydrogenase, 3 beta- and steroid delta-isomerase 2)
- POR (cytochrome p450 oxidoreductase)
